DAPK2 (death associated protein kinase 2)
Homo sapiens, KEA3, STRING library

Content: functional partners from STRING

Associated proteins (631):
A1BG-AS1, ABCG2, ABHD10, ACCS, ACCSL, ACOT4, ACTN1, ACTN2, ACTN3, ACTN4, ACVR1B, ADAMTS16, AIF1, AIF1L, AIFM2, AIFM3, AKT1, AKT2, AKT3, ALDH3B1, ANKRD30A, ANXA5, ARAP3, ARF1, ARF3,
ARF4, ARF5, ARF6, ARL1, ARL10, ARL11, ARL13B, ARL14, ARL15, ARL16, ARL17A, ARL17B, ARL3, ARL4A, ARL4C, ARL4D, ARL5A, ARL5B, ARL5C, ARL6, ARL8A, ARL8B, ARL9, ARRDC1, ARRDC2,
ARRDC3, ARRDC4, ARRDC5, ASB5, ATCAY, ATF4, ATP1A4, ATP2A1, ATP2A2, ATP2A3, ATP2C1, ATP2C2, ATR, AURKA, AURKB, AURKC, AVEN, BAG1, BCAR1, BCL11B, BCL2L1, BCL2L11, BECN1, BIK, BNIP3,
BNIPL, BTBD1, BTBD17, BTBD2, BTBD3, BTBD6, BTG3, C1QTNF4, C1RL, C21orf91, CABP1, CABP2, CABP4, CABP5, CABP7, CALB1, CALB2, CALM1, CALM2, CALM3, CALML3, CALML4, CALML5, CALML6, CALN1,
CAMK2A, CAMKK1, CAMKK2, CAMTA1, CAMTA2, CARD10, CARD14, CARD6, CASP3, CASP4, CASP8, CASP9, CAT, CCDC80, CCDC91, CCND2, CCNG2, CDC25A, CDC25B, CDC25C, CDC42, CDC7, CDK1, CDK10, CDK14,
CDK15, CDK16, CDK17, CDK18, CDK2, CDK3, CDK4, CDK5, CDK6, CDK9, CDKL1, CDKL2, CDKL4, CDKN2A, CDKN2B, CELA1, CENPT, CETN1, CETN2, CETN3, CFL1, CFL2, CFLAR, CHEK1, CHEK2,
CHN2, CHODL, CHP1, CHP2, CIB1, CIB2, CIB3, CIB4, CIDEB, CIDEC, CLDN23, CLHC1, CLK2, CLMP, CLTC, CLTCL1, CLXN, COQ5, CPLANE2, CTDNEP1, CTDP1, CTDSP1, CTDSP2, CTDSPL, CTDSPL2,
CTSZ, CYB5B, CYCS, CYP26B1, DACT3, DAP, DAP3, DAPK1, DAPK3, DHODH, DIRAS1, DIRAS2, DIRAS3, DIS3L, DKK3, DMC1, DNAH8, DNAJC27, DRC5, DRC8, DSTN, ECT2L, EEF1G, EFCAB11, EFCAB13,
EFCAB3, EFCAB6, EFCAB7, EFCAB8, EFCAB9, EFR3A, EHBP1, EHBP1L1, EIF4E3, EPS15, EPS15L1, EPS8, ERAS, F2RL3, FAIM2, FASN, FBXO16, FBXO24, FBXW10, FBXW10B, FBXW2, FBXW7, FBXW8, FBXW9, FRK,
FRY, FYN, GAK, GAPDH, GAPDHS, GART, GEM, GORASP1, GORASP2, GPN2, GPRC5A, GRIN1, GRINA, GSK3B, GSTT2B, GTF2H1, GUCA1A, GUCA1B, GUCA1C, GXYLT1, GZMB, HECW1, HIGD1B, HMCN2, HMGCR,
HORMAD1, HORMAD2, HOXA4, HOXB8, HOXC6, HOXC8, HPCA, HPCAL1, HPCAL4, HPGD, HRAS, HSF1, HSF2, HSF4, HSFX1, HSFX2, IGDCC4, IGFBP7, IKZF3, IL24, INTS14, IRAK4, ITPR1, ITPR3, KBTBD13,
KCNIP1, KCNIP2, KCNIP3, KCNIP4, KIF20B, KLF6, KLHL20, KRAS, L1TD1, LARP1, LARP4B, LEKR1, LOXL2, LOXL3, LOXL4, LRGUK, LYN, LYPLA1, LYPLA2, LYZL4, MAG, MAGEH1, MAGI3, MAP2K1, MAP2K2,
MAP2K3, MAP2K4, MAP2K5, MAP2K6, MAP3K8, MAPK1, MAPK10, MAPK11, MAPK12, MAPK13, MAPK14, MAPK15, MAPK3, MAPK4, MAPK6, MAPK7, MAPK8, MAPK9, MAST1, MEF2A, MEF2B, MEF2C, MEF2D, MFHAS1, MFN1,
MFN2, MLC1, MOS, MPP3, MRAS, MRPL47, MRPS22, MSMB, MTFR1L, MTOR, MUS81, MYL1, MYL10, MYL11, MYL12A, MYL12B, MYL2, MYL3, MYL4, MYL5, MYL6, MYL6B, MYL7, MYL9, NCALD,
NCS1, NDUFA9, NDUFAF4, NEK2, NEK3, NEK6, NEK7, NIM1K, NINJ2, NIPSNAP2, NME3, NME6, NMRK2, NOL3, NOTCH3, NRAS, NTN1, OCM, OCM2, OXSR1, PACSIN1, PACSIN3, PARP16, PARVA, PARVB,
PAWR, PDCD10, PDCD5, PDCD6, PDCD7, PDIK1L, PDP1, PDP2, PDPR, PIM1, PIM2, PIM3, PKMYT1, PLA2G2F, PLAG1, PLAGL2, PLD1, PNKD, PNMA8B, PPEF1, PPEF2, PPM1M, PPP1CA, PPP1CB, PPP1CC,
PPP1R12A, PPP1R14A, PPP2CA, PPP2CB, PPP3CA, PPP3CB, PPP3CC, PPP3R1, PPP3R2, PPP4C, PPP5C, PPP5D1P, PPP6C, PPTC7, PRDX1, PRDX2, PRDX3, PRDX4, PRKAA1, PRKAA2, PRKACA, PRKACB, PRKACG, PRKG1, PRKN,
PRKX, PRSS33, PSD4, PSMC3IP, PSMD3, PTK7, PTPA, PTPRJ, PVALB, RAB11A, RAB11B, RAB12, RAB14, RAB25, RAB2A, RAB2B, RAB39A, RAB39B, RAB42, RAB4A, RAB4B, RABL2A, RABL2B, RAC1, RAC2,
RAC3, RAD1, RAD17, RAD50, RAD51C, RAD54B, RAD54L, RALA, RALB, RAP1A, RAP1B, RAP2A, RAP2B, RAP2C, RASD1, RASD2, RASL10A, RASL10B, RASL11A, RASL11B, RASL12, RCVRN, REM1, REM2, RERG,
RERGL, RHBDL3, RHEB, RHEBL1, RHOA, RHOB, RHOBTB1, RHOBTB2, RHOBTB3, RHOC, RHOD, RHOF, RHOG, RHOH, RHOJ, RHOQ, RHOT1, RHOT2, RHOU, RHOV, RIT1, RIT2, RMND1, RND1, RND2,
RND3, RNF17, RPS6KB1, RPS6KB2, RPSA, RPTOR, RRAD, RRAS, RRAS2, RYR1, SAMD4A, SASH3, SCG3, SCGN, SCIN, SERPINB2, SFN, SGK1, SGK2, SGK3, SIVA1, SLC25A16, SLC25A4, SLC2A10, SLC2A12,
SLC2A13, SLC2A6, SLC2A8, SLC35B1, SLPI, SMARCA2, SMARCA4, SMC1B, SND1, SPATA21, SPO11, SPOP, SPOPL, SRC, SRF, STARD7, STAT3, STK11, STK16, STK24, STK25, STK26, STK3, STK32A, STK32B,
STK32C, STK39, STK4, STRADB, STX10, STX6, STX8, SYN1, SYN2, SYN3, SYNRG, TAGLN2, TDRD1, TDRD15, TDRD5, TDRD6, TDRD7, TEN1-CDK3, TESC, TGFBR1, TGM2, THNSL2, TICAM1, TIMM50, TLN2,
TM9SF2, TMEM143, TMEM160, TMEM65, TNFRSF10B, TNFRSF8, TNFSF10, TNFSF8, TNNC1, TNNC2, TP53, TP53INP1, TP53RK, TPM1, TPM2, TPM3, TPM4, TRAF7, TRIB2, TRIM16L, TRIM21, TRIM23, TRIM32, TRIM72, TRIML2,
TRIP13, TSSK1B, TSSK2, TSSK3, TSSK4, TSSK6, TTBK2, TTN, TXNIP, UBLCP1, ULK3, UNC5B, UNC5C, UQCC1, USP32, USP53, USP54, VDAC1, VPS41, VSNL1, WDR86, YWHAB, YWHAE, YWHAG, YWHAH,
YWHAQ, YWHAZ, ZNF337, ZNF343, ZNF628, ZNRF3
